Organism: Schizosaccharomyces pombe
Source: Gene Ontology annotations
Aspect: biological process
Evidence codes: IC inferred by curator; IDA direct assay; ISO sequence orthology; ISS sequence or structural similarity

Genes annotated directly (3):
- thf1 (C1-5,6,7,8-tetrahydrofolate (THF) synthase, trifunctional enzyme Thf1): involved in, IDA PMID:8226914
- fol2 (GTP cyclohydrolase): involved in, IC
- fol1 (dihydropteroate synthase): involved in, ISS

Genes annotated directly: involved in, ISO (4):
abz1, abz2, ade9, mtd1

GO term: folic acid biosynthetic process
The chemical reactions and pathways resulting in the formation of folic acid, pteroylglutamic acid.
Identifier: GO:0046656
Synonyms: folate biosynthesis; folate biosynthetic process; folic acid anabolism; folic acid biosynthesis; folic acid formation; folic acid synthesis
Parent terms: is a folic acid-containing compound biosynthetic process; is a water-soluble vitamin biosynthetic process; is a dicarboxylic acid biosynthetic process; is a folic acid metabolic process
